Drug targets in DrugBank (Homo sapiens), drug, status and target genes

JNJ-28312141 (status not stated): FLT3, KIT, LCK, NTRK3
Lestaurtinib (status not stated): FLT3
Linifanib (status not stated): FLT3, KDR, CSF1R, FLT1, FLT4, KIT
Midostaurin (approved): FLT3, KDR, PRKCG, PDGFRB, PRKCA, KIT, PDGFRA
Mivavotinib (status not stated): FLT3, SYK
Momelotinib (approved): FLT3, TYK2, JAK2, JAK3, JAK1, ACVR1
Nintedanib (approved): FLT3, KDR, FGFR3, FGFR2, PDGFRB, FLT1, FLT4, SRC, FGFR1, LYN, LCK, PDGFRA
Pacritinib (approved): FLT3, JAK2, JAK3
Pexidartinib (approved): FLT3, CSF1R, PDGFRB, KIT
Quizartinib (approved): FLT3
Sorafenib (approved): FLT3, KDR, RET, PDGFRB, FLT1, FLT4, KIT, BRAF, RAF1, FGFR1, EGFR
Sunitinib (approved): FLT3, KDR, CSF1R, MET, PDGFRB, FLT1, FLT4, KIT, PDGFRA
Tandutinib (status not stated): FLT3, PDGFD
Tivozanib (approved): FLT3, PTK6, KDR, MET, PDGFRB, TEK, FLT1, FLT4, KIT, FGFR1, PDGFRA
XL999 (status not stated): FLT3, KDR, FGFR3, RET, PDGFRB, FGFR1
Zidovudine (approved): FLT3, TERT
(11S)-8-CHLORO-11-[1-(METHYLSULFONYL)PIPERIDIN-4-YL]-6-PIPERAZIN-1-YL-11H-BENZO[5,6]CYCLOHEPTA[1,2-B]PYRIDINE (experimental): FNTA, FNTB
(20S)-19,20,21,22-TETRAHYDRO-19-OXO-5H-18,20-ETHANO-12,14-ETHENO-6,10-METHENO-18H-BENZ[D]IMIDAZO[4,3-K][1,6,9,12]OXATRIAZA-CYCLOOCTADECOSINE-9-CARBONITRILE (experimental): FNTA, FNTB
(20S)-19,20,22,23-TETRAHYDRO-19-OXO-5H,21H-18,20-ETHANO-12,14-ETHENO-6,10-METHENOBENZ[D]IMIDAZO[4,3-L][1,6,9,13]OXATRIAZACYCLONOADECOSINE-9-CARBONITRILE (experimental): FNTA, FNTB
2-CHLORO-5-(3-CHLORO-PHENYL)-6-[(4-CYANO-PHENYL)-(3-METHYL-3H-IMIDAZOL-4-YL)- METHOXYMETHYL]-NICOTINONITRILE (experimental): FNTA, FNTB
ALPHA-HYDROXYFARNESYLPHOSPHONIC ACID (experimental): FNTA, FNTB
AZD3409 (status not stated): FNTA, FNTB
BMS-214662 (status not stated): FNTA, FNTB
Lonafarnib (approved): FNTA, FNTB
PTX-100 (status not stated): FNTA, FNTB
[(3,7,11-TRIMETHYL-DODECA-2,6,10-TRIENYLOXYCARBAMOYL)-METHYL]-PHOSPHONIC ACID (experimental): FNTA, FNTB, KRAS
(2S)-2-{[HYDROXY(4-IODOBENZYL)PHOSPHORYL]METHYL}PENTANEDIOIC ACID (experimental): FOLH1
Capromab pendetide (approved): FOLH1
DCFBC (experimental): FOLH1
Flotufolastat F-18 (approved): FOLH1
Gallium Ga-68 gozetotide (approved): FOLH1, KLK3
Iofolastat I-123 (status not stated): FOLH1
Mipsagargin (status not stated): FOLH1
Piflufolastat F 18 (approved): FOLH1
Quisqualic acid (experimental): FOLH1, GRM3, GRIK2, GRIA2, GRM2, GRIK1, GRM1, GRM5
Spaglumic acid (experimental): FOLH1
EC-17 (status not stated): FOLR1
Epofolate (status not stated): FOLR1
Farletuzumab (status not stated): FOLR1
Folic acid (approved, nutraceutical): FOLR1, SLC19A1, SLC46A1, FOLR3, FOLR2
